Set: ARF4-AS1
Species: Homo sapiens
Database: Enrichr library lncHUB lncRNA Co-Expression
Set type: genes whose expression correlates most with the named gene across public RNA-seq samples
Resource: https://amp.pharm.mssm.edu/lnchub/

Genes (100):
- ALKBH7 (alkB homolog 7, RNA demethylase)
- ANAPC11 (anaphase promoting complex subunit 11)
- ANAPC15 (anaphase promoting complex subunit 15)
- ARIH2OS (ARIH2 opposite strand lncRNA)
- AURKAIP1 (aurora kinase A interacting protein 1)
- BLOC1S1 (biogenesis of lysosomal organelles complex 1 subunit 1)
- C11orf98 (chromosome 11 open reading frame 98)
- C19orf73 (chromosome 19 open reading frame 73)
- C1orf50 (chromosome 1 open reading frame 50)
- CCDC12 (coiled-coil domain containing 12)
- CCDC142 (coiled-coil domain containing 142)
- CCDC167 (coiled-coil domain containing 167)
- CCDC51 (coiled-coil domain containing 51)
- CDC26 (cell division cycle 26)
- CDPF1 (cysteine rich DPF motif domain containing 1)
- CHCHD1 (coiled-coil-helix-coiled-coil-helix domain containing 1)
- CHCHD5 (coiled-coil-helix-coiled-coil-helix domain containing 5)
- CLDND2 (claudin domain containing 2)
- CNBD2 (cyclic nucleotide binding domain containing 2)
- COPS9 (COP9 signalosome subunit 9)
- CUTA (cutA divalent cation tolerance homolog)
- DNLZ (DNL-type zinc finger)
- DPM3 (dolichyl-phosphate mannosyltransferase subunit 3, regulatory)
- ELOB (elongin B)
- ELP6 (elongator acetyltransferase complex subunit 6)
- ENDOG (endonuclease G)
- FIS1 (fission, mitochondrial 1)
- FMC1 (formation of mitochondrial complex V assembly factor 1)
- HINT2 (histidine triad nucleotide binding protein 2)
- HSCB (HscB mitochondrial iron-sulfur cluster cochaperone)
- LAMTOR4 (late endosomal/lysosomal adaptor, MAPK and MTOR activator 4)
- LBHD1 (LBH domain containing 1)
- LENG1 (leukocyte receptor cluster member 1)
- LRTOMT (leucine rich transmembrane and O-methyltransferase domain containing)
- LSMEM2 (leucine rich single-pass membrane protein 2)
- MBLAC1 (metallo-beta-lactamase domain containing 1)
- MRPL24 (mitochondrial ribosomal protein L24)
- MRPL41 (mitochondrial ribosomal protein L41)
- MRPL52 (mitochondrial ribosomal protein L52)
- MRPL53 (mitochondrial ribosomal protein L53)
- MRPL54 (mitochondrial ribosomal protein L54)
- MYL5 (myosin light chain 5)
- NAA38 (N-alpha-acetyltransferase 38, NatC auxiliary subunit)
- NDUFA11 (NADH:ubiquinone oxidoreductase subunit A11)
- NDUFA13 (NADH:ubiquinone oxidoreductase subunit A13)
- NDUFA2 (NADH:ubiquinone oxidoreductase subunit A2)
- NDUFA3 (NADH:ubiquinone oxidoreductase subunit A3)
- NDUFA7 (NADH:ubiquinone oxidoreductase subunit A7)
- NDUFAF8 (NADH:ubiquinone oxidoreductase complex assembly factor 8)
- NDUFB1 (NADH:ubiquinone oxidoreductase subunit B1)
- NDUFB10 (NADH:ubiquinone oxidoreductase subunit B10)
- NDUFB11 (NADH:ubiquinone oxidoreductase subunit B11)
- NDUFB7 (NADH:ubiquinone oxidoreductase subunit B7)
- NHP2 (NHP2 ribonucleoprotein)
- NPRL2 (NPR2 like, GATOR1 complex subunit)
- NSMCE1 (NSE1 component of SMC5/6 complex)
- NTHL1 (nth like DNA glycosylase 1)
- OXLD1 (oxidoreductase like domain containing 1)
- PAM16 (presequence translocase associated motor 16)
- PET100 (PET100 cytochrome c oxidase chaperone)
- PEX39 (peroxisomal biogenesis factor 39)
- POLR2J (RNA polymerase II subunit J)
- POP5 (POP5 ribonuclease P/MRP subunit)
- PPP1R35 (protein phosphatase 1 regulatory subunit 35)
- PRADC1 (protease associated domain containing 1)
- PTRHD1 (peptidyl-tRNA hydrolase domain containing 1)
- RNASEH2C (ribonuclease H2 subunit C)
- ROMO1 (reactive oxygen species modulator 1)
- RPL29 (ribosomal protein L29)
- RPP25L (ribonuclease P/MRP subunit p25 like)
- SCAND1 (SCAN domain containing 1)
- SDHAF1 (succinate dehydrogenase complex assembly factor 1)
- SELENOH (selenoprotein H)
- SF3B5 (splicing factor 3b subunit 5)
- SMDT1 (single-pass membrane protein with aspartate rich tail 1)
- SMIM26 (small integral membrane protein 26)
- SS18L2 (SS18 like 2)
- SURF1 (SURF1 cytochrome c oxidase assembly factor)
- SWI5 (SWI5 homologous recombination repair protein)
- TIMM8B (translocase of inner mitochondrial membrane 8 homolog B)
- TMA7 (translation machinery associated 7 homolog)
- TMEM256 (transmembrane protein 256)
- TMEM42 (transmembrane protein 42)
- TRAPPC6A (trafficking protein particle complex subunit 6A)
- TRPT1 (tRNA phosphotransferase 1)
- TZMP1 (transition zone microprotein 1)
- UFSP1 (UFM1 specific peptidase 1)
- UQCC3 (ubiquinol-cytochrome c reductase complex assembly factor 3)
- UQCC5 (ubiquinol-cytochrome c reductase complex assembly factor 5)
- UQCC6 (ubiquinol-cytochrome c reductase complex assembly factor 6)
- UQCR11 (ubiquinol-cytochrome c reductase, complex III subunit XI)
- USE1 (unconventional SNARE in the ER 1)
- VPS28 (VPS28 subunit of ESCRT-I)
- WDR83 (WD repeat domain 83)
- XTBD1 (XRN2 binding domain containing 1)
- YBEY (ybeY metalloendoribonuclease)
- ZMAT5 (zinc finger matrin-type 5)
- ZNF593 (zinc finger protein 593)
- ZNHIT1 (zinc finger HIT-type containing 1)
- ZNHIT2 (zinc finger HIT-type containing 2)
